GO term: protein-folding chaperone binding
Species: Homo sapiens
Database: Gene Ontology annotations
Description: Binding to a chaperone protein, a class of proteins that bind to nascent or unfolded polypeptides and ensure correct folding or transport.
Identifier: GO:0051087
Synonyms: chaperone protein binding
Parent terms: is a protein binding
Child terms with annotated genes: Hsp70 protein binding (53)
Aspect: molecular function
Evidence codes: IBA biological aspect of ancestor; IDA direct assay; IEA electronic annotation; IPI physical interaction; ISS sequence or structural similarity; TAS traceable author statement

Genes annotated directly (84):
- DNAJB13 (DnaJ heat shock protein family (Hsp40) member B13): enables, IBA
- DNAAF6 (dynein axonemal assembly factor 6): enables, IEA; ISS
- TERT (telomerase reverse transcriptase): enables, IPI with UniProtKB:G1TGF1 PMID:10197982; IPI with HSP90AA1 PMID:10197982; IPI with HSP90AB1 PMID:10197982; IPI with PTGES3 PMID:10197982; 4 more
- DNAJB5 (DnaJ heat shock protein family (Hsp40) member B5): enables, IPI with UniProtKB:P0DMV8 PMID:21231916; IPI with UniProtKB:P0DMV9 PMID:21231916; IPI with HSPA6 PMID:21231916; IBA; 1 more
- SOD1 (superoxide dismutase 1): enables, IPI with CCS PMID:9726962
- TIMM44 (translocase of inner mitochondrial membrane 44): enables, IEA; IBA
- SACS (sacsin molecular chaperone): enables, IDA PMID:19208651
- DNAJB8 (DnaJ heat shock protein family (Hsp40) member B8): enables, IPI with UniProtKB:P0DMV8 PMID:21231916; IPI with UniProtKB:P0DMV9 PMID:21231916; IPI with HSPA6 PMID:21231916; IBA
- MLEC (malectin): enables, IDA PMID:22988243
- TBCA (tubulin folding cofactor A): enables, TAS PMID:8706133
- GRN (granulin precursor): enables, IDA PMID:27789271
- TP53 (tumor protein p53): enables, IPI with HSP90AB1 PMID:15358771; IPI with HSPD1 PMID:18086682
- PRKN (parkin RBR E3 ubiquitin protein ligase): enables, IPI with UniProtKB:P0DMV8, UniProtKB:P0DMV9 PMID:15603737; IPI with HSPD1 PMID:19725078; IPI with HSPA9 PMID:19725078; IPI with HSPD1 PMID:21753002; 2 more
- PLG (plasminogen): enables, IPI with UniProtKB:Q9K0N4 PMID:17307854; IPI with UniProtKB:P9WMJ9 PMID:17849409; IPI with UniProtKB:P9WPE5 PMID:17849409; IPI with UniProtKB:B7GT47 PMID:19574304
- SYVN1 (synoviolin 1): enables, IPI with BAG6 PMID:21636303
- RNF207 (ring finger protein 207): enables, IPI with DNAJA1 PMID:25281747
- DNAJB7 (DnaJ heat shock protein family (Hsp40) member B7): enables, IPI with UniProtKB:P0DMV8 PMID:21231916; IPI with UniProtKB:P0DMV9 PMID:21231916; IPI with HSPA6 PMID:21231916; IBA
- TIMM9 (translocase of inner mitochondrial membrane 9): enables, IPI with TIMM10 PMID:16387659
- HSPA8 (heat shock protein family A (Hsp70) member 8): enables, IPI with BAG2 PMID:16207813
- DNAJB9 (DnaJ heat shock protein family (Hsp40) member B9): enables, ISS; IBA; IEA
- DNAJB1 (DnaJ heat shock protein family (Hsp40) member B1): enables, IPI with UniProtKB:P0DMV8 PMID:21231916; IPI with UniProtKB:P0DMV9 PMID:21231916; IPI with HSPA6 PMID:21231916; IEA
- TSACC (TSSK6 activating cochaperone): enables, IPI with TSSK6 PMID:20829357; IEA; IBA
- BIRC2 (baculoviral IAP repeat containing 2): enables, IPI with HSP90AB1 PMID:18239673
- ATP1A3 (ATPase Na+/K+ transporting subunit alpha 3): enables, IPI with ATP1B1 PMID:10636900; IPI with ATP1B2 PMID:10636900; IPI with ATP1B3 PMID:10636900; IEA
- USP13 (ubiquitin specific peptidase 13): enables, IPI with BAG6 PMID:24424410
- HSPE1 (heat shock protein family E (Hsp10) member 1): enables, IPI with HSPD1 PMID:10205158; TAS PMID:7698325; IBA
- AHSA1 (activator of HSP90 ATPase activity 1): enables, IDA PMID:12504007; IDA PMID:27353360; IEA
- PDPN (podoplanin): enables, IPI with HSPA9 PMID:23541579
- CDC25A (cell division cycle 25A): enables, IPI with HSP90AA1, HSP90AB1 PMID:22843495
- FNIP1 (folliculin interacting protein 1): enables, IDA PMID:27353360; IDA PMID:30699359; IBA
- TIMM10 (translocase of inner mitochondrial membrane 10): enables, IPI with TIMM9 PMID:16387659
- UBL4A (ubiquitin like 4A): enables, IPI with BAG6 PMID:25535373; IBA
- DNAJA4 (DnaJ heat shock protein family (Hsp40) member A4): enables, IPI with UniProtKB:P0DMV8 PMID:21231916; IPI with UniProtKB:P0DMV9 PMID:21231916; IPI with HSPA6 PMID:21231916; IBA; 1 more
- HLA-B (major histocompatibility complex, class I, B): enables, IPI with CALR PMID:15056662
- LRP2 (LDL receptor related protein 2): enables, IPI with CLU (positively regulates receptor-mediated endocytosis) PMID:9228033; IEA; ISS (positively regulates receptor-mediated endocytosis) PMID:9228033
- CLU (clusterin): enables, ISS
- BIN1 (bridging integrator 1): enables, IPI with CLU PMID:25051234
- PTGES3 (prostaglandin E synthase 3): enables, IBA
- BAG1 (BAG cochaperone 1): enables, IEA; IBA
- SLC25A17 (solute carrier family 25 member 17): enables, IPI with PEX19 PMID:11402059
- VWF (von Willebrand factor): enables, IDA PMID:10887119
- SLC12A2 (solute carrier family 12 member 2): enables, IPI with HSP90AA1 PMID:15347682
- FGB (fibrinogen beta chain): enables, IPI with CLU PMID:19996109
- STUB1 (STIP1 homology and U-box containing protein 1): enables, IPI with HSPA8 PMID:16207813; IPI with BAG1 PMID:16207813; IBA; IEA
- DNAJC9 (DnaJ heat shock protein family (Hsp40) member C9): enables, IDA PMID:33857403
- ATP1A2 (ATPase Na+/K+ transporting subunit alpha 2): enables, IPI with ATP1B1 PMID:10636900; IPI with ATP1B2 PMID:10636900; IPI with ATP1B3 PMID:10636900
- GNB5 (G protein subunit beta 5): enables, IPI with CCT5 PMID:19376773
- HSPD1 (heat shock protein family D (Hsp60) member 1): enables, IPI with HSPE1 PMID:10205158; IBA
- BIRC5 (baculoviral IAP repeat containing 5): enables, IPI with HSPD1 PMID:18086682
- MAPT (microtubule associated protein tau): enables, IPI with CLU (occurs in cytoskeleton) PMID:25051234
- DNAJB4 (DnaJ heat shock protein family (Hsp40) member B4): enables, IPI with UniProtKB:P0DMV8 PMID:21231916; IPI with UniProtKB:P0DMV9 PMID:21231916; IPI with HSPA6 PMID:21231916; IBA; 1 more
- DNAJC10 (DnaJ heat shock protein family (Hsp40) member C10): enables, IDA PMID:12411443; IEA
- BAG5 (BAG cochaperone 5): enables, IPI with UniProtKB:P0DMV8 PMID:15603737; IPI with UniProtKB:P0DMV9 PMID:15603737; IEA; IBA
- WRAP53 (WD repeat containing antisense to TP53): enables, IPI with TCP1 (part of protein localization to nucleus; part of telomere maintenance via telomerase; part of regulation of establishment of protein localization to telomere; part of telomere maintenance via telomerase) PMID:25467444; IPI with CCT5 PMID:25467444; IPI with CCT3 (part of protein localization to nucleus; part of telomere maintenance via telomerase; part of regulation of establishment of protein localization to telomere; part of telomere maintenance via telomerase) PMID:25467444; IPI with CCT8 PMID:25467444; 3 more
- DNAJB6 (DnaJ heat shock protein family (Hsp40) member B6): enables, IDA PMID:11896048; IPI with UniProtKB:P0DMV8 PMID:21231916; IPI with UniProtKB:P0DMV9 PMID:21231916; IPI with HSPA6 PMID:21231916; 1 more
- DNAJB2 (DnaJ heat shock protein family (Hsp40) member B2): enables, IPI with UniProtKB:P0DMV8 PMID:21231916; IPI with UniProtKB:P0DMV9 PMID:21231916; IPI with HSPA6 PMID:21231916
- FICD (FIC domain protein adenylyltransferase): enables, IDA PMID:25601083
- HSPA5 (heat shock protein family A (Hsp70) member 5): enables, TAS PMID:19816510
- BAG4 (BAG cochaperone 4): enables, IEA; IBA
- APP (amyloid beta precursor protein): enables, IPI with CRYAB, CLU PMID:23106396; IPI with CLU PMID:9228033
- BAG2 (BAG cochaperone 2): enables, IPI with HSPA8 PMID:16207813; IEA
- FNIP2 (folliculin interacting protein 2): enables, IDA PMID:27353360; IBA
- TBCC (tubulin folding cofactor C): enables, TAS PMID:8706133
- TSC1 (TSC complex subunit 1): enables, IPI with TSC2 PMID:10585443
- ATP1A1 (ATPase Na+/K+ transporting subunit alpha 1): enables, IPI with ATP1B1 PMID:10636900; IPI with ATP1B2 PMID:10636900; IPI with ATP1B3 PMID:10636900; IEA
- GET4 (guided entry of tail-anchored proteins factor 4): enables, IPI with BAG6 PMID:25535373
- TBCE (tubulin folding cofactor E): enables, TAS PMID:8706133
- TBCD (tubulin folding cofactor D): enables, TAS PMID:8706133
- CTSC (cathepsin C): enables, IEA; ISS PMID:18307834
- PTGES3L (prostaglandin E synthase 3 like): enables, IBA
- DNAJA1 (DnaJ heat shock protein family (Hsp40) member A1): enables, IDA PMID:14752510; IPI with UniProtKB:P0DMV8 PMID:21231916; IPI with UniProtKB:P0DMV9 PMID:21231916; IPI with HSPA6 PMID:21231916; 2 more
- AMFR (autocrine motility factor receptor): enables, IPI with BAG6 PMID:21636303; IPI with BAG6 PMID:23246001
- ALB (albumin): enables, IPI with CLU PMID:19996109
- BAG3 (BAG cochaperone 3): enables, IPI with HSPB8 PMID:18006506; IDA PMID:27884606; IDA PMID:30559338; IEA; 1 more
- DNAJC3 (DnaJ heat shock protein family (Hsp40) member C3): enables, IBA; IEA
- CP (ceruloplasmin): enables, IPI with CLU PMID:19996109
- ERP29 (endoplasmic reticulum protein 29): enables, ISS; IBA; IEA
- PACRG (parkin coregulated): enables, IPI with TCP1 PMID:14532270; IPI with CCT6A PMID:14532270; IPI with CCT5 PMID:14532270; IPI with CCT3 PMID:14532270; 3 more
- HYOU1 (hypoxia up-regulated 1): enables, ISS (occurs in endoplasmic reticulum) PMID:10837345
- HSPB6 (heat shock protein family B (small) member 6): enables, IPI with HSPB1 PMID:23948568
- PFDN6 (prefoldin subunit 6): enables, IDA PMID:9630229; IBA
- PFDN4 (prefoldin subunit 4): enables, TAS PMID:9630229
- DNAJA2 (DnaJ heat shock protein family (Hsp40) member A2): enables, IPI with UniProtKB:P0DMV8 PMID:21231916; IPI with UniProtKB:P0DMV9 PMID:21231916; IPI with HSPA6 PMID:21231916; IBA; 1 more
- CFTR (CF transmembrane conductance regulator): enables, IPI with BAG2 (part of protein stabilization) PMID:16207813

Genes annotated directly: enables, IEA (18):
AHSA2P, BAK1, BAX, DNAJC1, GRPEL1, GRPEL2, HES1, HSCB, HSPA2, HSPA9, OGDH, PRNP, SCARB2, SDF2L1, SGTB, SUGT1, TFRC, TUBA1A

Complexes and other annotated entities (1):
- Amyloid-beta protein 40 oligomeric complex: enables, IPI with CLU PMID:22179788; IPI with CRYAB PMID:23106396; IPI with CLU PMID:23106396

Further genes annotated to more specific terms (33):
BAG6, CD24, CDK1, CREB1, CYP1A1, CYP2E1, DNAJA3, DNAJB12, DNAJB14, DNAJB3P, DNAJC18, DNAJC2, DNAJC8, DNLZ, DRC9, ERN1, GPR37, HDAC8, HIKESHI, METTL21A, MIR155HG, MVD, NOD2, NUP62, PGLYRP1,
PPEF2, PPID, PPP5C, RPS3, SNCA, ST13, STAU2, TTC4
